Singleton-Merten dysplasia ORPHA:85191
Homo sapiens, Enrichr library Orphanet Augmented 2021

Set type: genes associated with a disease
Resource: http://www.orphadata.org/

Genes (100):
TLR1, DDX60L, DDX60, GBP5, CARD16, SQOR, BTN3A3, IFIT2, RTP4, TNFAIP3, CASP4, MX2, DTX3L, PARP14, SAMD9, RIPK3, APOL1, PLAAT4, UBA7, TANK, MX1, TNFSF10, STAT1, FAS, CASP1,
CMPK2, RSAD2, IFI44, HERC6, STX11, IFI6, CXCL10, SP110, DENND2D, B2M, CRYBG1, PHF11, ZNFX1, IRF1, APOL3, TAPBPL, OSTF1, IRF9, IFIT3, PTGES3P1, OAS2, APOL6, RIGI, PTGER4, TRIM34,
OAS3, TDRD7, PSMB9, IRF2, TAP1, TRIM21, GBP1, TRIM22, DHX58, IFIH1, APOL2, EPSTI1, SLAMF7, GIMAP2, BIRC3, IL10RB, PSMB8, ERAP1, NCF2, MLKL, ISG20, CTSS, SP140L, IFIT1, GBP4,
PARP9, NFKB1, DAPP1, IL15RA, OASL, HERC5, IFI44L, ERAP2, GBP2, SAMD9L, OAS1, GBP3, ELF1, NLRC5, SP140, CD274, XAF1, PLSCR1, CASP8, SP100, BTN3A1, TRIM38, IFI35, NMI, PARP12
